Transcription factor: NR1D2 (nuclear receptor subfamily 1 group D member 2)
Species: Homo sapiens
Database: ChEA3 tissue library, brain
Content: genes co-expressed with the factor in samples of this tissue

Co-expressed genes (300):
ITPR1, PREPL, GAS7, DNM3, PSD3, ADAM22, GABRA1, DIRAS2, MBNL2, PPP3R1, GABRB2, GLS, KLF9, KCNA2, HLF, HPCAL4, CPE, ATP2B2, NAPB, SORL1, DNAJC6, CNTN1, SV2B, ZNF365, PRNP,
SNAP25, MTURN, KIAA0513, GABRG2, GRAMD1B, SNAP91, GABARAPL1, SYN2, CADM2, NAP1L2, PPP1R16B, AK5, HTR5A, SH3GL2, REPS2, OPCML, SERINC1, KCNK1, VSNL1, NR3C2, ARFGEF3, EFR3A, PRKACB, ATP1A1, DLGAP1,
SCN2A, IPCEF1, NSF, PPP2R2C, TMOD2, RAPGEF5, MAP3K5, RASGRF1, KCNJ9, KCNQ5, SLC12A5, SPARCL1, MYRIP, SCN2B, CHN1, LANCL1, JADE2, PI4KA, CALN1, COBL, NDRG4, IGIP, RGS7BP, RAP1GAP2, CLCN4,
FRRS1L, SPTB, CPLX2, PRKCE, CLSTN1, FRMPD4, SLC24A2, IDS, SLC6A1, GABRG1, SPTBN2, AKAP11, CAMK4, RNF11, LONRF2, GABBR1, MICU3, MYO5A, GPRASP1, CALM1, NIPAL3, SYT11, STXBP5, SERPINI1, ATP2A2,
NPTX1, PLCXD3, PPM1H, ACSL6, DOCK3, KRT222, NALCN, PRUNE2, ATP2B3, GPR158, KCND2, KIF5C, PTK2B, RAB11FIP4, ST8SIA3, TPPP, NEGR1, UNC13A, MAPK1, NECAB1, TLCD4, MOAP1, OGFRL1, KBTBD11, SYNPR,
UNC13C, EPS15, CLVS2, YWHAH, KCNC2, GDA, SYNGR1, SYP, CBX7, HCN1, PEX5L, NDFIP1, ATP9A, SIRPA, SLC60A1, SOWAHA, MAP1A, DOCK9, SLC6A17, RAPGEF4, CNTNAP1, KCNA1, TEF, SPTBN1, SLC4A10,
KIF5A, RGS7, YWHAG, PPP3CB, ANKH, SLC7A14, ATP1A2, CLIP4, SPTAN1, HIVEP2, SPOCK2, ARHGAP26, PPM1A, RBFOX1, RIMS1, STXBP5L, KCNH1, KCNMA1, GRM1, RAB6B, NEBL, DNM1, RCAN2, DKK3, DLG2,
GUCY1B1, ATP8A1, MADD, RTN3, PHYHIP, CDC50A, NCS1, NAP1L3, ATP6V1G2, VXN, CAMKK2, NPTN, BSN, SPHKAP, SPOCK3, PRKAR1A, OGDHL, RAB6A, CNKSR2, CAMK2A, PITPNM3, MINK1, ARHGAP20, ENO2, SCRN1,
PRKCB, TMEM151B, PACSIN1, CRYM, DLG4, MEF2D, C1orf115, CHIC1, DTNA, AMIGO1, PJA2, NRN1, TACC1, SECISBP2L, SGIP1, EIF4A2, STX1B, ARHGEF9, THRA, RIMS3, CLSTN3, PPFIA4, CACNB4, RNF112, HSPA12A,
BCL2L2, FAM131B, RPH3A, GRM5, RP5-1187M17.10, INPP4A, PPP3CA, MAPK8IP3, ADCY1, NCDN, NMNAT2, XK, GRIN2A, ATP1A3, SPOCK1, RASGEF1A, ZBTB4, PDZD2, MICAL2, RTN4, SMARCA2, CLASP2, RAP1GAP, CALM3, NRXN1,
PTPN11, YPEL2, IQSEC3, PHF24, IQSEC2, PDE4DIP, FAIM2, FBXO41, TNR, SULT4A1, PAK1, SCN8A, CDYL2, SNPH, MPRIP, ADGRF5, EPDR1, OXR1, KNDC1, DGKG, IQSEC1, GABRA2, JPH4, CNTNAP4, STXBP1,
SORBS1, TOM1L2, SLC6A7, DNAJC5, NDRG3, BEND6, SGTB, CHGB, LDLRAD4, SLC8A2, OMG, SYT1, ARHGEF12, ADAM11, LYNX1, ERICH3, DCTN1, ASTN1, MCF2L, TRIM2, PNMA2, OPTN, EPB41L3, SEPTIN8, LSAMP
